microRNA set: mitochondrial inner membrane (GO:0005743)
Species: Rattus norvegicus
Database: miEAA, GO Annotations indirect mature

microRNAs (11):
rno-miR-1-3p, rno-miR-101b-3p, rno-miR-124-3p, rno-miR-132-3p, rno-miR-17-5p, rno-miR-181c-5p, rno-miR-210-3p, rno-miR-212-3p, rno-miR-30a-5p, rno-miR-338-3p, rno-miR-98-5p
